Organism: Homo sapiens
Source: ChEA3 tissue library, cervix
Content: genes co-expressed with the factor in samples of this tissue

Co-expressed genes (300):
ZNF696, NECAB3, DNAAF8, EXTL1, WDR4, ACBD4, RP11-436M15.1, ARHGEF17, GGN, HSD17B1, MZF1, ZNF446, MPP3, SSC4D, ZNF324B, CEP72, TMPRSS9, PGAM1P11, FBXO46, STAG3L5P, GCDH, KRABD3, TRMT2A, ACTL10, RP11-759F5.1,
DPH7, DVL2, SOX10, SEC13P1, C22orf15, ZNF500, RTL10, ZNF324, PCNX3, LZTR1, HROB, ZNF335, CAMKK1, MCM5, KAZALD1, DZIP1L, RP11-11M20.2, CDAN1, SLC25A39P1, ZNF646, SMAD6, CAPN10, CABIN1, MARCKSL1P1, PHKG1P2,
SESN2, PDHA1P1, PRAP1, ASPSCR1, SLC7A5P1, MEGF11, OSBPL5, GAPDHP61, MYBBP1A, ESPL1, LRRC14, FBXW9, DRG2, KRT18P62, FANCA, ZNF707, ANKS3, POLG, GAPDHP39, PHF12, RP11-193I22.2, C15orf62, C1QTNF8, RPL23AP40, PATZ1,
TUBB4BP2, BRD2, RAD51AP1P1, FBXL6, RCC2P4, C10orf95, MICAL3, AJM1, ABTB2, PYCR3, GPR179, RP11-775J23.2, RECQL4, TMEM234, GPT, AARS2, PPRC1, CARNS1, TRAF4, RPL7L1P3, ZBTB47, MRM1, SCRIB, TELO2, CTBP2P8,
SNAPC4, LRRC41, KANSL1, N4BP3, BRD1, SLC7A10, H2AZP6, EGLN2, OBSCN-AS1, MTCL1, RECQL5, GNB1L, AMBRA1, DUS3L, UBALD1, MADD, FAAP100, CENPM, RPL31P58, KLC1, PRSS53, TYRO3P, IFT140, RP11-157L3.9, KLHL22,
NEURL1, FSCN2, RP11-451F14.1, CDK13, CASKIN2, NDUFA8P1, TBCD, DPRXP5, NDUFA9P1, SLC12A4, FBF1, LRP5L, TEPSIN, MYO19, SLC16A3, RP11-106D4.3, PHB1P19, UNK, LRRC45, RP11-345I18.4, GLI4, RP11-451H23.1, TRMU, CNTROB, AL356585.1,
AL356585.2, ANKRD9, POLR1A, VTI1BP4, OBSCN, ARHGAP39, CCNJP2, ZFTRAF1, DHX30, RNF207, CRIPTOP5, RP11-351O1.4, TIGD5, HIP1R, ASIP, NTN3, TRIM27, RP11-175B9.2, GTPBP2, STAG3L3, LRRC8E, SHARPIN, SLC25A6P3, MED22, GSTT1,
ATXN2, ZNF526, TBC1D10C, DGCR8, SPRN, RP11-723O4.6, CLUH, TPGS1, CYP2T1P, ZFYVE27, CYBC1, PRMT7, PITX3, SLC16A11, RP11-452G18.1, SEC16A, PPP1R1AP1, SLC2A8, CPSF4, CARS2, TOP3A, NUDT13, WDR33, SYN3, MTG1,
GPAA1, NDOR1, AC009133.22, DMPK, ZBTB48, POLR3H, TOP3B, CPSF1, RP11-98J23.1, JMJD4, CSNK1D, POLL, GAPDHP51, MRTFA, PCYT2, TICRR, CEP295NL, ANGPTL7, RP11-631M21.7, RP11-173G21.1, CTC-398G3.1, EME2, MAU2, RAB11FIP3, AC009014.3,
PCNT, NLE1, RP11-420K10.1, DHX34, SRD5A1, B4GALNT4, RP11-483M24.2, PRDX2P3, SLC29A2, PKN3, CHAC1, NPHP4, ACOT8, RGR, TAF6L, DNAH12, CALML6, KCNK5, GLTPD2, RP11-497H16.5, ANKRD23, FCSK, ANKRD39, ENOSF1, ZNF740,
ADCK5, NUP85, TLE3, RP11-115A14.1, RHBDD3, SLC16A13, SH3GLB2, OBSL1, ICAM5, HSF1, FASN, ABHD8, NCKAP5L, ASXL1, GRIN1, POLE, MUS81, SLC33A2, TRAPPC9, ZNF213, PKD1, RPL23AP50, APOBEC2, FBXL9P, RP5-979D14.1,
ATAD3B, GIGYF1, ZXDC, C8orf82, POTEC, DIDO1, PHB2, THAP7, ACAD9, PRELID1P3, PRR25, RNF113B, MIB2, WDR62, INPP5E, NR2C2, RP11-211A18.1, MMS19, PLEC, RGL4, SMYD4, USP19, ARMC7, YRDCP2, COG1

Transcription factor: ZNF575 (zinc finger protein 575)
